Organism: Macaca mulatta
Source: Gene Ontology annotations
Aspect: biological process
Evidence codes: IEA electronic annotation

Genes annotated directly (2):
- CCR7 (C-C motif chemokine receptor 7): involved in, IEA
- ZP4 (zona pellucida glycoprotein 4): involved in, IEA

Further genes annotated to more specific terms (11):
- CFP (complement factor properdin)
- KLK3 (kallikrein related peptidase 3)
- CFHR5 (complement factor H related 5)
- IL17F (interleukin 17F)
- PHB1 (prohibitin 1)
- ACOD1 (aconitate decarboxylase 1)
- IL17A (interleukin 17A)
- IL1B (interleukin 1 beta)
- PGC (progastricsin)
- TREM2 (triggering receptor expressed on myeloid cells 2)
- C3 (complement C3)

GO term: positive regulation of humoral immune response
Any process that activates or increases the frequency, rate, or extent of a humoral immune response.
Identifier: GO:0002922
Synonyms: up regulation of humoral immune response; up-regulation of humoral immune response; upregulation of humoral immune response
Parent terms: is a regulation of humoral immune response; is a positive regulation of immune response
Regulates: positively regulates humoral immune response
Child terms with annotated genes: positive regulation of antimicrobial humoral response (5); positive regulation of humoral immune response mediated by circulating immunoglobulin (1); positive regulation of complement activation (6)
